Organism: Mus musculus
Source: miEAA, miRWalk GO mature

microRNAs (12):
mmu-let-7b-5p, mmu-miR-15a-5p, mmu-miR-17-5p, mmu-miR-27a-3p, mmu-miR-297a-5p, mmu-miR-298-5p, mmu-miR-33-5p, mmu-miR-340-5p, mmu-miR-346-5p, mmu-miR-758-3p, mmu-miR-7b-5p, mmu-miR-9-5p

microRNA set: GO0046965 retinoid x receptor binding
